TM2D3 (Homo sapiens): relations recorded in MSigDB transcription factor motif sets

TM2D3 has its expression controlled by GABPA; GABPB1; GABPB2.